Regulator: mmu-miR-30e-3p
Species: Mus musculus
Database: RegNetwork

Targets (76):
- Abcb7 (ATP-binding cassette, sub-family B member 7)
- Adamts5 (ADAM metallopeptidase with thrombospondin type 1 motif 5)
- Akap9 (A kinase anchor protein 9)
- Amotl1 (angiomotin-like 1)
- Ankfy1 (ankyrin repeat and FYVE domain containing 1)
- Ankrd26 (ankyrin repeat domain 26)
- Apc (APC, WNT signaling pathway regulator)
- Arf6 (ARF GTPase 6)
- Atp1a1 (ATPase, Na+/K+ transporting, alpha 1 polypeptide)
- Atxn3 (ataxin 3)
- Calml4 (calmodulin-like 4)
- Cmc1 (C-X9-C motif containing 1)
- Cnpy2 (canopy FGF signaling regulator 2)
- Creb1 (cAMP responsive element binding protein 1)
- Ddx3x (DEAD box helicase 3, X-linked)
- Dusp8 (dual specificity phosphatase 8)
- Emc4 (ER membrane protein complex subunit 4)
- Foxj3 (forkhead box J3)
- Foxp2 (forkhead box P2)
- Gdf6 (growth differentiation factor 6)
- Gprasp1 (G protein-coupled receptor associated sorting protein 1)
- Hnf1b (HNF1 homeobox B)
- Iscu (iron-sulfur cluster assembly enzyme)
- Kansl1l (KAT8 regulatory NSL complex subunit 1-like)
- Kcnk10 (potassium channel, subfamily K, member 10)
- Kmt2a (lysine (K)-specific methyltransferase 2A)
- Lcorl (ligand dependent nuclear receptor corepressor-like)
- Lhx8 (LIM homeobox protein 8)
- Lhx9 (LIM homeobox protein 9)
- Lrrtm1 (leucine rich repeat transmembrane neuronal 1)
- Map3k12 (mitogen-activated protein kinase kinase kinase 12)
- Mecp2 (methyl CpG binding protein 2)
- Mef2c (myocyte enhancer factor 2C)
- Mospd2 (motile sperm domain containing 2)
- Nhsl2 (NHS like 2)
- Npy2r (neuropeptide Y receptor Y2)
- Nr2c2 (nuclear receptor subfamily 2, group C, member 2)
- Orc5 (origin recognition complex, subunit 5)
- Paip2 (polyadenylate-binding protein-interacting protein 2)
- Pcdh17 (protocadherin 17)
- Pex26 (peroxisomal biogenesis factor 26)
- Pitx2 (paired-like homeodomain transcription factor 2)
- Pou4f1 (POU domain, class 4, transcription factor 1)
- Prkaa1 (protein kinase, AMP-activated, alpha 1 catalytic subunit)
- Prkag2 (protein kinase, AMP-activated, gamma 2 non-catalytic subunit)
- Pten (phosphatase and tensin homolog)
- Rbfox1 (RNA binding protein, fox-1 homolog (C. elegans) 1)
- Rbm45 (RNA binding motif protein 45)
- Rbmx (RNA binding motif protein, X chromosome)
- Rc3h2 (ring finger and CCCH-type zinc finger domains 2)
- Sap130 (Sin3A associated protein 130)
- Scn9a (sodium channel, voltage-gated, type IX, alpha)
- Sh3gl3 (SH3-domain GRB2-like 3)
- Slitrk3 (SLIT and NTRK-like family, member 3)
- Spdya (speedy/RINGO cell cycle regulator family, member A)
- Srsf4 (serine and arginine-rich splicing factor 4)
- Syncrip (synaptotagmin binding, cytoplasmic RNA interacting protein)
- Tbl1xr1 (Tbl1x/y related 1)
- Thsd7b (thrombospondin, type I, domain containing 7B)
- Tnfaip8l2 (tumor necrosis factor, alpha-induced protein 8-like 2)
- Tnrc6b (trinucleotide repeat containing 6b)
- Tob1 (transducer of ErbB-2.1)
- Tomm70a (translocase of outer mitochondrial membrane 70A)
- Tsc22d2 (TSC22 domain family, member 2)
- Tsn (translin)
- Ttn (titin)
- Ube2r2 (ubiquitin-conjugating enzyme E2R 2)
- Vamp2 (vesicle-associated membrane protein 2)
- Vax2 (ventral anterior homeobox 2)
- Xpo7 (exportin 7)
- Ywhae (tyrosine 3-monooxygenase/tryptophan 5-monooxygenase activation protein, epsilon polypeptide)
- Zbtb18 (zinc finger and BTB domain containing 18)
- Zbtb34 (zinc finger and BTB domain containing 34)
- Zeb2 (zinc finger E-box binding homeobox 2)
- Zfp207 (zinc finger protein 207)
- Zfx (zinc finger protein X-linked)
